Organism: Rattus norvegicus
Source: Rat Genome Database disease ontology annotations
Evidence codes: ISO sequence orthology

Genes annotated directly (6):
- Slc39a13 (solute carrier family 39 member 13): ISO from ClinVar PMID:25741868
- Irf2bp2 (interferon regulatory factor 2 binding protein 2): ISO from ClinVar PMID:25741868
- Parn (poly(A)-specific ribonuclease): ISO from ClinVar PMID:17576681
- Cilp (cartilage intermediate layer protein): ISO from ClinVar PMID:25741868
- RT1-CE16 (RT1 class I, locus CE16): susceptibility, ISO PMID:16078323
- Gata5 (GATA binding protein 5): ISO from ClinVar PMID:25741868

Further genes annotated to more specific terms (125):
Ace, Acta2, Adamts13, Adipoq, Ager, Agt, Anxa5, Arpc2, Bank1, Bdnf, C3, Cav1, Ccl2, Ccl20, Ccl3, Ccl4, Ccn1, Ccn2, Ccr2, Ccr6, Cd247, Cd86, Cdkn1a, Cenpc, Cfb,
Chi3l1, Clu, Cnr1, Cnr2, Col1a1, Col1a2, Col3a1, Cp, Csf1, Csf3, Ctss, Cx3cl1, Cx3cr1, Cxcl10, Cxcl16, Cxcl6, Cxcl9, Cxcr3, Cxcr6, Edn1, Eln, Esr1, F11r, F2, Fas,
Faslg, Fbn1, Fcgr2a, Fli1, Flt4, Fosl2, Fstl1, Gpx3, Gstm1, Hdac5, Hgf, Hmgb1, Hnrnpl, Icam1, Ifng, Igfbp3, Il10, Il13, Il17a, Il17f, Il1b, Il1r1, Il2, Il23r, Il25,
Il27, Il27ra, Il4, Il6, Irak1, Irf5, Jak2, Jam3, Kdr, Lbr, Lmna, Lta, Mmp1, Mmp3, Mmp9, Muc1, Nat2, Nectin2, Ngf, Notch4, Pecam1, Pf4, Pgf, Ptgs2, Ptpn22,
Rbp4, Rhob, RT1-Ba, RT1-Bb, S1pr5, Selenop, Serpine1, Serpinf2, Sirt1, Sirt7, Slc11a1, Smarcad1, Stat4, Tap1, Tap2, Tgfb1, Tgfbr1, Tlr2, Tnf, Tnip1, Top2a, Tslp, Vegfa, Vwf, Wrn

Disease: scleroderma
A rheumatic disease that involves the abnormal growth of connective tissue, which supports the skin and internal organs.
Identifier: DOID:419
Synonyms: dermatosclerosis
Parent terms: is a rheumatic disease; is a collagen disease
Child terms with annotated genes: systemic scleroderma (119); localized scleroderma (12)
